Organism: Homo sapiens
Source: DisGeNET, curated associations
Class: Disease or Syndrome

Associated genes (4):
- XRCC1 (X-ray repair cross complementing 1): score 0.34; CTD; 1 papers
- CSF3 (colony stimulating factor 3): score 0.31; CTD; 1 papers
- NBN (nibrin): score 0.31; CTD; 1 papers
- IFNA2 (interferon alpha 2): score 0.30; CTD; 1 papers

Disease: Stomatitis
UMLS: C0038362
